microRNA set: GO0001843 neural tube closure
Species: Homo sapiens
Database: miEAA, miRWalk GO mature

microRNAs (96):
- hsa-let-7a-5p
- hsa-let-7b-5p
- hsa-let-7c
- hsa-let-7c-5p
- hsa-let-7d-5p
- hsa-let-7e-5p
- hsa-miR-1-3p
- hsa-miR-100-5p
- hsa-miR-101-3p
- hsa-miR-103a-3p
- hsa-miR-106b-5p
- hsa-miR-124-3p
- hsa-miR-125b-5p
- hsa-miR-128-3p
- hsa-miR-132-3p
- hsa-miR-138-5p
- hsa-miR-141-3p
- hsa-miR-142-3p
- hsa-miR-146a-5p
- hsa-miR-146b-5p
- hsa-miR-148b-3p
- hsa-miR-149-5p
- hsa-miR-153-3p
- hsa-miR-155-5p
- hsa-miR-16-5p
- hsa-miR-17-5p
- hsa-miR-181a-5p
- hsa-miR-181b-5p
- hsa-miR-182-5p
- hsa-miR-183-5p
- hsa-miR-186-5p
- hsa-miR-18b-5p
- hsa-miR-191-5p
- hsa-miR-192-5p
- hsa-miR-193b-3p
- hsa-miR-195-5p
- hsa-miR-196a-5p
- hsa-miR-196b-5p
- hsa-miR-19b-3p
- hsa-miR-200a-3p
- hsa-miR-200b-3p
- hsa-miR-200c-3p
- hsa-miR-205-5p
- hsa-miR-20a-5p
- hsa-miR-21-5p
- hsa-miR-214-3p
- hsa-miR-215-5p
- hsa-miR-218-5p
- hsa-miR-221-3p
- hsa-miR-222-3p
- hsa-miR-23b-3p
- hsa-miR-25-3p
- hsa-miR-26a-5p
- hsa-miR-26b-5p
- hsa-miR-296-3p
- hsa-miR-296-5p
- hsa-miR-29a-3p
- hsa-miR-30a-5p
- hsa-miR-30c-5p
- hsa-mir-31
- hsa-miR-31-5p
- hsa-miR-32-5p
- hsa-miR-320a-3p
- hsa-miR-324-3p
- hsa-miR-324-5p
- hsa-miR-330-5p
- hsa-miR-331-3p
- hsa-miR-335-5p
- hsa-miR-33a-5p
- hsa-miR-340-5p
- hsa-miR-346
- hsa-miR-361-5p
- hsa-miR-3615
- hsa-miR-375-3p
- hsa-miR-378a-3p
- hsa-miR-378a-5p
- hsa-miR-423-5p
- hsa-miR-429
- hsa-miR-484
- hsa-miR-590-3p
- hsa-miR-610
- hsa-miR-615-3p
- hsa-miR-628-3p
- hsa-miR-7-5p
- hsa-miR-744-5p
- hsa-miR-766-3p
- hsa-miR-877-3p
- hsa-miR-92a-3p
- hsa-miR-92b-3p
- hsa-miR-93-3p
- hsa-miR-93-5p
- hsa-miR-940
- hsa-miR-941
- hsa-miR-98-5p
- hsa-miR-99a-5p
- hsa-miR-99b-3p
